PONTONEOCEREBELLAR HYPOPLASIA
Homo sapiens, Enrichr library ClinVar 2025

Set type: genes associated with a disease
Resource: https://www.ncbi.nlm.nih.gov/clinvar/

Genes (12):
AMPD2, COLEC12, EXOSC3, EXOSC9, RARS2, SEPSECS, SLC35A1, TSEN2, TSEN34, TSEN54, VPS53, VRK1
